Gene list: periventricular stratum of r2Co
Species: Mus musculus
Database: Enrichr library Allen Brain Atlas
Set type: genes expressed above or below the brain average in a brain structure
Resource: http://www.brain-map.org/

Up-regulated or higher (301):
Or51s1, Dqx1, Slc35e4, Wfdc2, E2f7, Pth1r, Ccdc85a, Zfp36l1, Slc22a14, P2rx3, Dhx29, Cntfr, Hoxd8, C8b, Slc22a4, Wdr36, Ubxn10, Meltf, Il1a, Etv2, Nrm, Qrfp, Tmem245, Hinfp, Ctsc,
Rpusd4, Lpxn, Dusp5, Krt4, Ccr5, Trarg1, Dpf3, Nipal4, Corin, Saxo2, Clec16a, Btg1, Wnt3, Nemp1, Itga6, Npc2, Scnn1b, Gpr33, Odad4, Nell1, C2ORF40, Igfbp2, Grid2, Itgb8, Stk17b,
Phldb2, Prpf4, Slc39a12, Cd82, Ndp, Tmem186, Zic2, Jpt2, Psd2, Ercc6l, Ezr, Fzd4, Tcn2, Cul5, Myom2, Armc7, Gng13, Prr15, Foxj1, Casq2, Gsx1, Rtel1, Edn1, Anxa9, Syce3,
Morc1, Pcf11, Pdcl, C1ORF228, TAS2R41, Nbr1, Tmem154, Fgf20, Clec4n, Ing5, Tmem91, Sema3b, Cd300c, Cd164, Cdh15, Cd28, Unc119b, Pcdhgb7, Trpv4, Mageh1, Efnb1, C10ORF76, Sgms2, Alkbh4, Svep1,
Bhlha9, Adgrf2, Snx8, Hp, Cfap65, Rbp1, Smpdl3a, Or51b6, Zic1, Neurod1, Ttc12, Tmem190, Ankrd60, Chn2, Fam107a, CST9L, Pitpnm1, Naalad2, C5ORF52, Gckr, Aadacl4, Emx2, Unc13d, Eomes, Cldn1,
Rtl4, C17ORF64, Mybpc1, Mmp14, Gosr1, Ube2d2a, Pth, Nkain4, Asph, Nwd1, Oit3, Gna14, KIAA2026, Ing3, Ca9, Emp1, Pax9, Plag1, Mrpl1, Actr6, Pcgf1, Gnat3, Ooep, Serpinb9, Tmc7,
Gnpnat1, Rai2, Pag1, Mpp7, Cldn2, Fbxl13, TTC30A, Cxcr5, C14ORF93, ZNF175, Chrna9, Ctnna1, Adgrf3, Sspo, C2ORF50, Tbx10, F13a1, Pard3, Nphs2, KIAA0247, Pla2g2e, Prkcd, Spatc1, Lpar4, Aqp5,
Slc2a10, Ccdc157, Pbxip1, Ephx1, Cpxcr1, Atxn7l1, Fbxw8, Anks1, Tifa, Mmp24, Cox6b2, Arhgef19, Col27a1, Cgn, Ms4a3, Cass4, Atad2b, Olfml1, Unc5cl, C12ORF60, Tmem95, Tex13a, Grin2c, Pcolce, Col4a4,
Tor3a, F5, Chd7, Pcp2, Bzw2, Dipk1c, Prlr, Icmt, Mapk15, Tmem177, Pcgf5, Snai1, Astn2, Ush2a, Ehd4, Mgat4a, Ak7, Synrg, Taf5, Wdsub1, Rpap2, Xkr8, ACSM2A, Matn3, Cox4i2,
Rasa4, Ppp1r3d, Ccdc117, Zcchc4, Gng5, Tmem204, Laptm4a, Mageb1, Adam30, Incenp, Cdh3, Smc1b, Krt28, Suv39h2, Ackr5, Adgrg4, Gen1, Ldaf1, Capsl, Slc2a5, Fmn1, Abca4, Col8a2, Lif, Lysmd3,
DAZ2, Atp2a3, Lrrc8a, Hoxb9, Otog, Zup1, CYP2F1, Ifne, Il6, Zfp488, Tead1, Cep295nl, Bpifa2, Kat2b, Lrrc10b, Nobox, Dntt, Tdrd9, Sil1, Tmem232, Ccdc63, Cep76, Nfe2, Lsm11, Zfp687,
Ace, Gprc5c, Gldn, Naf1, Esam, Ca7, Or52d1, Pold4, Grin2d, Notch2, Srebf1, Nup210, Pou2f3, Mki67, Mr1, Mrgprx3-ps, Chst14, Dnajc1, Scrib, Apex2, Adck2, LOC100507656, Asb2, Rac2, Kcne2,
Cfap263

Down-regulated or lower (300):
Grm7, Stard3nl, Rasgrf2, Mboat7, Pym1, Farsb, Pja2, Sppl3, Cpsf2, Agl, Ube3a, Timcc, Fam81b, Nrsn1, Shisa9, Gpa33, Anapc5, Scn3b, Slc1a4, Gng4, Rps11, Pcnp, Dnaaf5, Oprm1, Srsf3,
Actr8, Wdr6, Nxph1, Grin3a, Ttc7, C19ORF66, C12ORF57, Gpx3, Arl16, Sncaip, Rtkn2, Cntnap4, Hdgfl2, Robo1, Psd, Fbxw11, Slc30a1, Cbln2, Snrpa1, Vamp5, Bcr, Sirt1, C1galt1c1, Yju2, Gpm6a,
Ssbp4, Egln3, Isyna1, Sgsm2, Fis1, Stx16, Rpl27a, Ube2q2, Rpl10, Zcchc12, Nfrkb, Mrpl50, Spats2l, Pitx1, Cer1, Smarca4, Pkd1l1, Zfp74, Pam, Gpat4, Srek1, Cdk4, Ctns, Slc7a6os, Pcdh19,
Helt, Pdpk1, Hap1, Txndc17, Slc24a3, Trub2, Fubp3, Shc3, Cenpm, Ift172, Stard4, Fbxo10, Zfp628, Blvra, Meox2, Trp53bp1, Arpc1a, Aff4, Gjb3, Spcs2, Rabif, Zfp661, Srr, Noc3l, Pkmyt1,
Txndc12, Use1, Ica1l, Cacna1b, Prrc2b, C19ORF53, Fstl5, Clspn, Tmem179, C11ORF73, Tll2, Cpne1, Ptprg, Cartpt, Klhl14, Cd80, Gabrq, Sdf4, Sema4f, Zcchc18, Edn2, Rpl21, Creg2, Mospd3, Atp6ap1,
Mrm2, Vezf1, Set, Palm3, Tmem126a, L1cam, Chfr, Med11, Wrnip1, Trerf1, Galr1, Rgs2, Ap2s1, Dmwd, Oprl1, Pilra, Cacng4, Ptbp2, Begain, Tyw3, Rpl14, Rpl26, Cdk15, Oscp1, Tafa5,
Dpysl5, Chd5, Mecp2, Gdf3, Ppp2r1a, Rasgrp2, Rab3gap1, Clcn1, Cdh10, Slc25a12, Fbxw2, Rgs9, Lmod3, Ppp1cb, Aldh3b1, Golga5, Rpl35a, Cnn2, Mttp, C3ORF67, Htatip2, Sack1f, Ptgs2, Zfp57, Sim2,
Mid2, Smarca1, Dcx, Nme5, Ptp4a1, Ccr6, Herc1, Hnrnpab, Vstm2b, Slc7a4, Wdr47, Esr1, Tfap2c, Usp27x, Amhr2, Kdm5a, Ralbp1, Rhov, Ylpm1, Gps1, Donson, Gmpr, Mrgpre, Ly6h, Prmt1,
Rgs17, Prg3, Obi1, Ttyh3, Limch1, Rps23, Dhx9, Nol6, Ak2, Synj2bp, Oat, Aplnr, Birc6, Brd1, Cdh13, Pola1, Kidins220, Fbxo25, Kpnb1, Podnl1, Rxfp3, ZNF483, Smarca5, Mrtfa, Ngb,
Senp7, Lipc, Rbbp9, Ntsr2, Grb2, Gpx5, Flot2, Lrrc7, Gata1, Sox12, Htr1a, Ogfod1, Wdr35, Zfp1, Arl10, Phka1, Msl1, Garnl3, Pgam5, Arhgef10l, B4galnt2, Ppp1r1a, Plpp2, Tmem50a, Rhbdd2,
Crhbp, Adhfe1, Sh3glb2, Rab40b, Lama4, Tmeff2, Mrpl21, ZNF286A, Bin1, Atp2b4, Dpysl2, Lime1, Zfyve16, Scn2a, Tfe3, Jpt1, Tmem67, Kbtbd4, Fcgr2b, Tro, Prpf18, Sigirr, Prkch, Arnt2, Rps6ka4,
Hdgfl3, Vars1, Usp30, Fzr1, Dcp1b, Morf4l1, Atg9b, Stx6, Gpr107, Usp21, Keap1, Rtl1, Wac, Rpl5, Cib2, Lrp1b, Cspg5, Susd2, Tnfrsf13c, Vapa, Kcnb1, Vps11, Brd3, Olfm2, Cpne6
